Organism: Caenorhabditis elegans
Source: Gene Ontology annotations
Aspect: molecular function
Evidence codes: IDA direct assay

Genes annotated directly (1):
- nth-1 (Endonuclease III homolog): enables, IDA PMID:19481506

GO term: 5-hydroxymethyluracil DNA N-glycosylase activity
Catalysis of the removal of 5-hydroxymethyluracil bases by cleaving the N-C1' glycosidic bond between the oxidized pyrimidine and the deoxyribose sugar.
Identifier: GO:0034043
Synonyms: 5-hmU DNA N-glycosylase activity
Parent terms: is a oxidized pyrimidine nucleobase lesion DNA N-glycosylase activity
